organism pathogen response variant WBPhenotype:0001012
Caenorhabditis elegans, WormEnrichr library RNAi Phenotypes WormBase 2018

Set type: genes associated with a phenotype

Genes (36):
alh-10, bli-3, C47E8.11, clec-17, clec-60, clec-86, daf-16, duox-2, elt-2, elt-3, glp-1, gly-13, hsp-16.1, hsp-16.11, hsp-16.2, hsp-16.20, hsp-16.21, hsp-90, ilys-3, ist-1, lys-7, lys-8, nsy-1, pkc-3, plc-3,
pmk-1, rack-1, sek-1, tir-1, unc-78, vit-3, vit-4, vit-5, vit-6, xbp-1, Y41C4A.32
